Organism: Homo sapiens
Source: Harmonizome dataset CCLE Cell Line Gene Mutation Profiles
Set type: cell line
Association: gene-cell line associations by mutation of gene in cell line
Measurement: gene mutation by hybrid capture sequencing

Genes (74):
- NCAM1 (neural cell adhesion molecule 1)
- PRKCA (protein kinase C alpha)
- LTK (leukocyte receptor tyrosine kinase)
- AFF4 (ALF transcription elongation factor 4)
- MAPK7 (mitogen-activated protein kinase 7)
- NOS3 (nitric oxide synthase 3)
- RHOH (ras homolog family member H)
- UBR5 (ubiquitin protein ligase E3 component n-recognin 5)
- MECOM (MDS1 and EVI1 complex locus)
- GRIA3 (glutamate ionotropic receptor AMPA type subunit 3)
- PDE4DIP (phosphodiesterase 4D interacting protein)
- KAT6B (lysine acetyltransferase 6B)
- ROBO2 (roundabout guidance receptor 2)
- GUCY2C (guanylate cyclase 2C)
- CCNA2 (cyclin A2)
- AKAP9 (A-kinase anchoring protein 9)
- PAK4 (p21 (RAC1) activated kinase 4)
- ADGRG4 (adhesion G protein-coupled receptor G4)
- KLK7 (kallikrein related peptidase 7)
- ALPK2 (alpha kinase 2)
- TEC (tec protein tyrosine kinase)
- ADAM28 (ADAM metallopeptidase domain 28)
- MAP3K5 (mitogen-activated protein kinase kinase kinase 5)
- EPHB6 (EPH receptor B6)
- TTN (titin)
- BLM (BLM RecQ like helicase)
- PIK3C2A (phosphatidylinositol-4-phosphate 3-kinase catalytic subunit type 2 alpha)
- AKAP12 (A-kinase anchoring protein 12)
- ALPK1 (alpha kinase 1)
- RECQL4 (RecQ like helicase 4)
- ULK4 (unc-51 like kinase 4)
- NR1H2 (nuclear receptor subfamily 1 group H member 2)
- MAP3K19 (mitogen-activated protein kinase kinase kinase 19)
- NACA (nascent polypeptide associated complex subunit alpha)
- CLTCL1 (clathrin heavy chain like 1)
- SLC45A3 (solute carrier family 45 member 3)
- DAB1 (DAB adaptor protein 1)
- MLH1 (mutL homolog 1)
- EPHA6 (EPH receptor A6)
- PAX5 (paired box 5)
- CEP43 (centrosomal protein 43)
- NTRK3 (neurotrophic receptor tyrosine kinase 3)
- FANCD2 (FA complementation group D2)
- CARD10 (caspase recruitment domain family member 10)
- CYP24A1 (cytochrome P450 family 24 subfamily A member 1)
- IL1R1 (interleukin 1 receptor type 1)
- NOTCH4 (notch receptor 4)
- MAML3 (mastermind like transcriptional coactivator 3)
- TNKS2 (tankyrase 2)
- AAK1 (AP2 associated kinase 1)
- TLR3 (toll like receptor 3)
- PAX3 (paired box 3)
- VEGFC (vascular endothelial growth factor C)
- HSP90B1 (heat shock protein 90 beta family member 1)
- TP63 (tumor protein p63)
- DLC1 (DLC1 Rho GTPase activating protein)
- CACNB2 (calcium voltage-gated channel auxiliary subunit beta 2)
- MAPKAPK3 (MAPK activated protein kinase 3)
- MSH2 (mutS homolog 2)
- RNASEL (ribonuclease L)
- MAP3K1 (mitogen-activated protein kinase kinase kinase 1)
- FN1 (fibronectin 1)
- NR3C1 (nuclear receptor subfamily 3 group C member 1)
- TMEM123 (transmembrane protein 123)
- EPS15 (epidermal growth factor receptor pathway substrate 15)
- MAP3K14 (mitogen-activated protein kinase kinase kinase 14)
- TP53 (tumor protein p53)
- NUP98 (nucleoporin 98 and 96 precursor)
- AURKC (aurora kinase C)
- PGGT1B (protein geranylgeranyltransferase type I subunit beta)
- NFIA (nuclear factor I A)
- PRKDC (protein kinase, DNA-activated, catalytic subunit)
- TRPS1 (transcriptional repressor GATA binding 1)
- EXT2 (exostosin glycosyltransferase 2)

Gene list: RERFLCMS
